Transcription factor: REF6 (relative of early flowering 6) (part 2 of 2)
Species: Arabidopsis thaliana
Database: UniBind robust binding sites
Method: ChIP-seq peaks with a well-placed motif match, within 1000 bases of a transcription start site

Genes with a site, most supported first, continued:
AT5G42370, PnsB5, AT5G45850, U6-29, AT5G47060, GFA2, AT5G48040, AT5G49760, YLS7, AT5G52190, LTI65, YSL3, AT5G54090, ATM2, THI1, AT5G55070, AT5G55350, AT5G56460, AT5G57535, XBAT32, ATL63, AT5G60720, AT5G60730, AT5G60800, PIF7,
AT5G61350, NAC100, AT5G62065, AT5G62900, AT5G62910, AT5G63070, AT5G63625, AT5G64690, AT5G09255, ABR1, AT5G65030, AT5G09385, AT5G65480, AT5G09415, AT5G65660, MAN7, AT5G66490, AT5G66660, WIH1, AT5G67640, AT5G09965, AT1G04017, AT1G04033, AT1G02650, RALF1,
PSAD-2, AT1G04040, AT1G04237, SHY2, AT1G04555, AT1G04570, AT1G04880, AT1G04990, AT1G05170, AT1G05577, AT1G05670, AT1G05675, AT1G05710, GLX2-4, ORA59, AT1G07050, MIR847, AT1G07330, RLP1, AT1G07615, AT1G07740, ATMPK13, AT1G07885, APX1, AT1G08760,
AT1G09170, AT1G09250, AT1G09440, AT1G09690, AT1G04737, XBCP3, AT1G04773, AT1G10120, PRIN2, AT1G10650, AT1G04823, AT1G10850, AT1G11040, AT1G04833, AT1G11160, AT1G11510, AT1G11520, AT1G11730, AT1G11860, BAG5, AT1G13805, WRKY4, U2.14, AT1G14430, PSS1,
AT1G15200, AT1G15670, AT1G15800, AT1G16022, AT1G16025, AT1G16210, AT1G16220, AT1G17030, AT1G05307, AT1G17400, AT1G17620, AT1G05337, ABCG11, AT1G18360, AT1G18720, PnsB4, AT1G19620, TUB5, AT1G20015, AT1G05517, FNR2, AT1G20730, AT1G05567, AT1G20740, AT1G20750,
AT1G20760, AT1G21280, AT1G21920, MYB3, AT1G22670, PIN7, AT1G23140, AT1G24265, AT1G24580, GRF12, AT1G26490, AT1G26500, AT1G26900, RPL10B, AT1G27270, AT1G06087, TOM20-2, AT1G27400, AT1G27640, ATU2AF35A, AT1G27930, DPL1, CIPK18, AT1G29357, SAUR68,
AT1G29520, ERD4, AT1G30680, PUP4, KUP10, AT1G31270, AGO2, AGO3, AT1G31550, AT1G31950, AT1G32710, AT1G32740, MIR5024, PRP40A, AT1G47497, RBP47C', AT1G07393, AT1G47578, AT1G49010, AT1G49405, AT1G49640, AT1G49990, AT1G50040, AT1G50290, AT1G50680,
AT1G50690, AT1G50790, AT1G51610, RABG3d, PERK15, AT1G52343, AT1G52347, AT1G52415, AT1G52615, AT1G52860, AT1G52870, AT1G54280, UBQ12, AT1G55070, ZKT, SVB, AT1G60010, AT1G61170, FBS1, EGL3, AT1G63660, VHA-E3, AT1G64210, AT1G64330, AT1G64625,
TUA1, AT1G08803, TPX2, MYB20, AT1G66760, AT1G67400, AT1G67480, AT1G68585, PSRP3/1, AT1G09027, AT1G68945, AT1G68950, PG2, AT1G72460, AT1G72790, AT1G73780, GIP2, TRM4, AT1G09603, AT1G75920, AT1G76020, VAB1, CPK29, ERD14, AT1G76220,
AT1G76380, AT1G76480, AT1G76620, OPR1, AT1G76970, ACR3, AT1G77280, AT1G77480, TAPX, AT1G77855, SULTR1;2, TPR12, AT1G78172, AT1G79090, AT1G79100, AT1G79910, AT1G80440, AT1G80530, AT2G01210, RPI2, AT2G03925, QPT, AT2G01360, PUX2, AT2G01820,
BPC1, AT2G03390, AT2G03410, AT2G04520, CPZ, AT2G04845, AT2G04850, AT2G11035, AT2G14830, AT2G16594, AT2G16595, Kin3, CPK6, AT2G17850, AT2G18270, TLP2, AT2G20560, BBX18, AT2G22520, GRF1, AT2G22890, AT2G23200, HHP3, AT2G24240, AT2G24370,
AT2G24380, AT2G24390, AT2G24700, AT2G24800, AT2G08135, ELF3, AT2G26135, AT2G26440, KCS11, CYP705A8, AT2G28150, AT2G28605, AT2G08315, MTPB1, ZIP6, AT2G08400, AT2G30840, AT2G30850, CPUORF7, AT2G31410, CPK24, AT2G31730, MRL7-L, AT2G31850, AT2G31985,
AT2G32430, MAPKKK17, AT2G08560, AT2G34186, AT2G34190, WDR55, AT2G34450, AT2G34460, SETH1, AT2G08715, RPA, AT2G36920, ABCI16, AT2G38070, AT2G39300, AT2G39980, DREB2C, AT2G40620, AT2G40630, ACA4, AT2G41790, AT2G42365, AT2G42370, AT2G42455, LSM6B,
AT2G44500, AT2G44670, AT2G09610, AT2G45380, AT2G45500, CYP704A2, CYP76C1, AT2G09935, AT2G47560, SS2, AT3G01185, HB-1, AT3G01475, SRG3, KUP3, SKOR, EDA30, SAUR29, AT3G04040, AT3G01395, GLR1.1, SUVR4, AT3G01565, AT3G01575, AT3G01585,
AT3G05035, AT3G05060, AT3G05070, ATSK12, FRS7, AT3G07120, AT3G07210, AT3G07400, AT3G07460, AT3G07470, AT3G07480, AT3G07570, AT3G08030, UBC11, AT3G09190, RABE1e, AT3G10130, AT3G11870, SCPL15, TGA6, OVA5, AT3G13500, AT3G13560, AT3G13600, AT3G02785,
AT3G13800, AT3G14067, AT3G14380, AT3G14452, AT3G14463, CYP72A15, AT3G14700, AT3G14840, DJ1A, PDIL1-6, AT3G16117, AT3G16120, AT3G16530, PUM24, LPD1, AT3G17520, HYH, RBL14, AT3G17680, CNGC19, AT3G18020, RACK1C_AT, AT3G03635, AT3G18170, AT3G19440,
CPL5, AT3G19690, STP4, UCNL, AT3G21130, AT3G21310, SBP3, AT3G24518, HSFC1, TRM34, AT3G24850, AT3G25880, NIMIN-2, AT3G25970, CYP71B16, GAPA, AT3G26700, PAD3, RPL12-B, AT3G27845, RPL12-C, AT3G28940, AT3G29170, AT3G29173, AT3G29180,
MES11, AT3G32920, AT3G33528, AT3G33530, AT3G44716, AT3G45030, AT3G45330, AT3G07205, AT3G45740, AT3G48070, AT3G48450, AT3G49740, BEH1, AT3G50808, AT3G50810, AT3G51290, AT3G08230, AT3G52105, AT3G53220, PROT2, AT3G57370, AT3G57400, AT3G58415, SHP1, AT3G09185,
PIL6, ABCC10, AT3G59740, AT3G59850, AT3G60080, DUO1, CYCP3;2, SDR1, AT3G61820, AT3G61825, HB-12, ATL5, AT3G62695, CRCK2, TRM15, CNGC13, GBF2, ABCB3, AT4G03360, AT4G04625, PP2C52, ATG8B, ALN, AT4G04960, AT4G04980,
AT4G08790, ARGAH1, TOC75-IV, AT4G09160, GXM2, AT4G10790, AT4G10800, CRK34, AT4G11990, AT4G12210, AT4G12220, CYP706A5, CYP706A6, GR-RBP2, AT4G14225, AT4G14226, bHLH104, AT4G14840, LOI1, AT4G15140, DI21, AT4G16563, ERF6, AT4G18335, AT4G18950,
AT4G06870, AT4G19095, PAM68, AT4G19940, GSNAP, AT4G20420, AAT1, AT4G21170, ATERDJ2B, DYT1, RK3, AT4G21500, AT4G23440, AT4G24530, AT4G24760, AT4G24790, TPD1, ACP4, HSP23.6-MITO, AT4G25320, AT4G26120, AT4G26650, MAPKKK16, AT4G27300, AT4G27340,
AT4G07905, BGLU9, CRF4, SLAH2, AT4G27980, AT4G28290, AT4G28330, NPGR2, AT4G28650, AT4G29450, ARF16, HA2, AT4G30260, XTH24, ATG18B, AT4G30840, AT4G30845, AT4G31280, AT4G31290, AT4G31615, AT4G31810, MIR156c, AT4G08665, AT4G32272, AT4G32960,
ZIP9, AT4G33070, AT4G33390, AT4G33440, AT4G08885, AT4G08915, AT4G08985, RRTF1, AT4G34419, AT4G34420, GATA3, ADC2, AT4G35295, AT4G36032, sks15, KAI2, AT4G37860, NdhM, AT4G38480, AT4G38540, AT4G38950, BBX19, CAD9, PnsL4, MIPS1,
AT5G01070, SAUR21, AT5G01990, AT5G02000, OHP, AT5G02430, AT5G02890, AT5G03060, P58IPK, AT5G03380, AT5G03390, AT5G03430, AT5G04395, AT5G05085, AT5G05090, AT5G05190, AT5G06210, NF-YA10, AT5G06865, PGIP2, PRA1.B6, AT5G07810, TOM5, AT5G08050, AT5G08055,
AT5G08450, AT5G08460, AT5G09540, GDI, PPa6, AT5G09655, AT5G10130, AT5G10310, CYP81K2, AT5G11080, GILP, AT5G13200, AT5G13350, NAC084, AT5G14470, SAG101, AT5G15190, ZFN3, AT5G02565, AT5G02575, AT5G16610, AT5G16980, UGT78D2, RVE1, AT5G17305,
AT5G02865, AT5G18030, AT5G18210, AT5G18950, FRS12, AT5G21222, AT5G22530, AT5G23400, AT5G23830, AT5G24050, AT5G24275, AT5G24760, AT5G03835, AT5G24830, AT5G24840, CRY3, AT5G25040, ESE3, AT5G25415, AGL93, AT5G26955, SFP1, AT5G35370, AT5G36260, AT5G05395,
AT5G37230, AT5G38200, AT5G38620, AT5G38720, AT5G38730, AT5G39020, PMAT1, DAU2, U6acat, AT5G40400, AT5G40690, AT5G41280, TOPP6, AT5G43400, AT5G43401, AT5G43420, AT5G43535, AT5G44090, UMAMIT1, AT5G46000, DELTA-OAT, AT5G46295, AT5G48940, AT5G49990, AT5G50010,
ERF110, PAP27, AT5G50780, AT5G50890, EYE, AT5G51440, RIN3, AT5G52965, AT5G52970, AT5G53030, FTSH11, AT5G53420, CB5-E, AT5G54010, HL, AT5G54400, AT5G54450, AT5G54860, AT5G55550, AT5G56310, OXS3, AT5G56570, AT5G57010, AT5G57080, XTH25,
SKIP1, ROS3, PHOT2, UCP2, AT5G59240, AT5G59250, AT5G59530, AT5G60590, ABCG28, AT5G60750, RLK1, GUS1, AT5G61260, AT5G61495, ERF104, AT5G62660, ARR6, AT5G62930, AT5G63380, SAL2, NAC103, AT5G64540, AKRP, AT5G66060, SHI,
AT5G09665, AT5G66950, AT5G67020, AT5G67630, ASG4, AT1G01570, GPAT4, AT1G02870, AT1G04153, RAB28, AT1G04360, HCAR, VAMP726, UGT74E2, AT1G04417, AT1G05720, AT1G05730, SPPL5, AT1G05870, AT1G06148, AT1G07040, AT1G07160, AT1G07170, RABA2b, SCL14,
ATOBGM, AT1G07750, AT1G07860, AT1G08240, TIL1, AT1G08315, AT1G08645, PP2-B15, AT1G09470, AT1G09480, PHYA, iPGAM1, AT1G10400, AT1G11145, AT1G11540, AT1G04933, AT1G12244, AT1G12830, DET3, CYP71B29, AT1G05023, PGL1, AT1G13720, AT1G13730, AT1G05037,
ELF5A-1, AT1G14345, AT59, AT1G05137, AT1G15002, AT1G15010, ATNTT2, AVP1, AT1G15790, WAKL2, AT1G05247, AT1G16635, AT1G16640, AT1G05253, HCF173, AT1G18197, MIF3, AT1G19010, AT1G19450, AT1G19550, PDF1.4, MP, OPCL1, AT1G20515, AT1G20790,
XCP2, AT1G20880, WAK2, A/N-InvD, AT1G05787, AT1G23110, AT1G23120, GH9B6, PERK12, SRO2, AT1G23810, AT1G24575, AT1G05967, KCS5, AT1G25570, UPS5, SDG35, ATHB54, APL2, AT1G28190, AT1G28530, AT1G28540, AT1G28570, AT1G28600, AT1G28640,
AT1G29120, AT1G29580, AT1G30190, ABCC1, MUR4, AT1G31080, PUT1, LrgB, AT1G06573, AT1G32470, NAC13, AT1G33810, APRL4, AT1G34844, ANNAT1, AT1G42470, BGAL5, AT1G46554, AT1G48180, AT1G48190, DGAT3, NUC-L1, WNK7, AT1G07547, AT1G49360,
AT1G49730, AT1G51890, LysoPL2, AT1G08057, AT1G55546, ZW18, BRD4, AT1G61260, BAN, AT1G62935, AT1G63490, AT1G63960, AT1G66460, AT1G08883, TRM22, AT1G67340, KCR1, AT1G68937, AT1G68940, AT1G69480, AT1G09163, SPDS2, PERK13, AT1G70770, SYNC3,
SUC1, AT1G71910, AT1G71980, ATL3, AT1G09393, AT1G09397, RABA6a, SMU1, AT1G73750, AT1G74270, AT1G74280, AT1G09447, AT1G09453, AT1G09467, AT1G74453, AT1G74456, AT1G75070, RRA2, AT1G09543, AT1G75180, AT1G76170, AT1G76880, SKP2B, AT1G77230, MIR402,
AT1G77290, AT1G77670, AT1G78070, AT1G09793, AT1G09797, AT1G09827, AT1G78850, AT1G79070, AT1G79075, MC4, AT1G09863, AT1G09923, SGB1, BRCC36A, NTT1, AT1G80780, AT1G80930, AT1G80940, AT2G01680, PP2-B1, PKS1, FUT2, AT2G03350, MGT3, AT2G03630,
AT2G04535, RIPK, AT2G06225, AT2G14775, UGT73B4, HK1, AT2G17860, TIM, AT2G21180, AT2G21200, AT2G21210, SFH3, NRAMP3, AT2G23950, scpl23, AT2G24280, AT2G24550, AT2G24681, AT2G24683, AT2G26210, SEH, AT2G27310, AT2G27410, AT2G28570, GSTU2,
AT2G29820, MAPKKK14, DRIP2, AT2G30925, AT2G30930, AT2G30942, AT2G31210, ATX1, AT2G31720, AT2G31725, SOBIR1, AT2G08525, ARASP, RLP23, RD20, NAC041, AT2G08640, AT2G33847, AT2G08700, AT2G08705, EDA18, AT2G35555, SIGF, AT2G37000, AT2G37035,
AT2G37370, DOF2.4, AT2G38690, AT2G38695, AT2G38900, ABCG1, AT2G39860, AT2G40085, AT2G40120, AT2G09140, AT2G40270, AT2G40820, AT2G41040, AT2G09230, AT2G41120, AT2G41130, AT2G41170, VLN2, AT2G41990, AT2G09335, AT2G42150, AT2G42475, COR15A, AT2G42770, AT2G42780,
SHP2, AT2G42955, GPX3, AT2G43550, AT2G44065, AT2G44280, AT2G45290, AT2G45630, AT2G46170, ZAT, BOR1, AT2G09875, AT2G47310, NDT1, AT2G47895, RKF3, HYP1, AT3G01705, AT3G01810, ROXY1, ICME-LIKE2, AT3G02715, DJ1D, AT3G01205, AT3G01215,
AT3G03020, AT3G03030, AT3G03170, AT3G03370, CHAT, SAUR28, SAUR27, AT3G03845, AT3G04050, AT3G05270, AT3G05900, AT3G06145, AT3G07010, AT3G07730, AT3G07820, AT3G08000, ATAB2, AT3G08610, AT3G08620, RVE8, AT3G02225, AT3G09700, AT3G09970, AT3G10430, AZG1,
TBL32, ENGase85B, AT3G11210, AT3G11560, HSP70, emb2742, AT3G12685, AT3G12833, AT3G12835, AT3G13130, AT3G13350, AT3G13980, NCED3, AT3G03055, AT3G03065, AT3G15220, AT3G15240, AT3G15300, MBD11, ASPGB1, IQD26, JAZ3, AT3G03745, MKS1, AT3G18930,
MEF20, RBP47B, AT3G19480, CYP705A18, AT3G20155, AT3G20230, AT3G20240, PSBTN, RBL, PUR7, AT3G21120, AT3G21530, AT3G21610, AT3G21660, UGT71B6, AT3G21781, IAA2, CFM3A, AT3G23255, AT3G23600, AT3G23690, MIR8169, CHR40, AT3G04785, ICK3,
AT3G26130, CYP71B24, AT3G26440, CCL, AT3G05135, AT3G26960, ATPK7, AT3G05445, AT3G28223, AT3G28230, AT3G28760, AT3G29075, pBRP2, AT3G32030, NEK6, AT3G44620, AT3G44713, AT3G45940, AT3G47080, EDS1, IDN2, AT3G50230, AT3G50835, AT3G50910, AT3G51230,
AT3G51360, AT3G08235, AT3G52110, GR1, PHF1, LUL2, AT3G53470, AT3G54310, SETH3, RTFL7, AT3G55920, AT3G55930, AT3G56600, AT3G57010, AT3G57030, BPG2, PrfB3, ACA11, AT3G57790, AT3G57970, AT3G58230, GAUT15, AT3G58795, AT3G58930, AT3G59245,
AT3G59845, AT3G09355, AT3G60110, AT3G60310, MIR1888b, AT3G60960, AT3G61111, AT3G61113, AT3G61198, AT3G09605, PIP1A, CYSC1, BRH1, RS31, AT3G61870, AT3G62430, ATMRK1, TRM5, AT4G01023, WTF1, AT4G01040, AT4G03905, PETC, AT4G03370, AT4G03480,
AT4G03495, ATPC1, RAP2.9, AT4G08550, MES12, AT4G09920, AT4G05750, AT4G09940, AT4G05775, AT4G10280, LHCB5, AT4G11450, CRK32, CYP706A4, AT4G13220, MYB79, AT4G13530, AT4G14000, AT4G14650, TCX2, ATB' GAMMA, AT4G15545, IAGLU, AT4G15955, AT4G16180,
AT4G16190, INT4, AT4G16765, AT4G16892, AT4G17098, FPS2, AT4G17200, AT4G17260, AT4G17660, AT4G18203, AT4G18205, AT4G18540, AT4G19160, NCED4, AT4G06990, AT4G06995, AT4G21310, APR3, AT4G07055, AT4G07060, AT4G07095, AT4G22820, AT4G23205, AIRP1, AT4G23960,
YSL1, TAR2, HVA22D, FSD1, RS40, ACHT1, WRKY34, OPT5, MAP65-2, AT4G26770, AT4G28140, AT4G08015, AT4G28820, AT4G28830, SNF7.1, AT4G29905, ABCE3, AT4G30310, AT4G30350, AT4G30650, AT4G31020, AT4G31030, AT4G08465, AT4G08475, AT4G31440,
AT4G31640, AT4G31805, AT4G31880, AT4G31890, AT4G32208, SDH3-2, AT4G32670, SQD1, AT4G33565, UGT73B3, AT4G34550, AT4G34881, AT4G35810, AT4G36010, CPK18, AT4G36090, AT4G36790, AT4G36791, AT4G36795, IRX14, SPT, AT4G36945, MAPKKK21, AT4G37190, HHP4,
AT4G37810, AT4G37920, EXPA20, AT4G38215, CPK26, AT4G38690, AT4G39670, AT4G39672, TPPH, AT5G01170, mSFC1, AT5G00785, AT5G01710, ROPGEF7, AT5G02720, AT5G02725, AT5G02730, AT5G02740, AT5G03000, AT5G03795, NAC2, AGL99, AT5G04860, AT5G05250, AT5G05530,
SDN2, CASP4, AT5G06260, AT5G06265, OBF5, AT5G07020, Tudor1, AT5G08240, AT5G08250, AGAL1, SLG1, AT5G08500, AT5G09500, AT5G09510, AT5G01825, AT5G10990, AT5G11416, ASP3, AT5G11970, G6PD2, AT5G13370, ZIFL1, KNU, AT5G02745, AT5G17580,
AT5G19490, AT5G19500, AT5G19810, DIN10, FBX2, AT5G21050, AGO9, AT5G22050, AT5G22100, DPB2, MIR8173, INV-E, AT5G22520, AT5G23350, RPS11-BETA, AT5G26731, AT5G26749, SHM2, TRM8, AT5G04615, AT5G27950, AT5G28210, AT5G35735, scpl1, RVE2,
AT5G37570, ARLA1A, AT5G38460, AT5G38895, ABCB27, AT5G39220, AT5G39730, GRXC2, GPDHp, AT5G41020, AT5G41030, AT5G41250, BSK8, AT5G42250, AT5G42957, AT5G42960, TRM21, ERF9, APG7, AT5G46297, AT5G06875, TRN2, AT5G46915, AT5G46920, AT5G47160,
RABA5a, AT5G47710, AT5G07025, AT5G47730, SLY2, AT5G48460, AT5G49280, AT5G49665, AT5G49960, AT5G50230, PIMT2, AT5G50450, AT5G51560, AT5G52810, AT5G53020, AT5G53270, PDV1, U3D, HGO, PORA, LHCB3, AT5G54410, AT5G54420, BGLU41, AT5G55270,
AT5G55360, AT5G55520, TRN1, AT5G56100, AT5G56350, AT5G56790, CIA2, AT5G57567, AT5G57569, AT5G57890, AT5G57910, ENODL10, RPB5C, EOL2, AT5G58880, AT5G58900, AT5G58980, AT5G58990, UGT76E2, AT5G59760, AT5G60090, SEN2, AT5G60240, AT5G60250, AT5G60400,
AT5G60460, AT5G60530, AT5G60580, RUG3, AT5G61450, AT5G61520, CYCP4;2, AGD1, EB1B, SRO5, AOX2, AT5G64220, AT5G64572, AT5G64910, AT5G64970, AT5G65500, AT5G65880, AT5G66500, AT5G66560, AT5G09675, AT5G66670, AT5G66940, IQD18, HTR12, TBL25,
AT1G01440, AT1G01448, MPK11, PFC1, AT1G01870, RA-5, AT1G04087, MAGO, ALG12, NAC003, AT1G02540, AT1G02550, AT1G04127, GATL5, AT1G02990, AT1G03140, AT1G03150, AT1G03590, AT1G03940, SDD1, AT1G04140, AT1G04150, AT1G04430, AT1G04890, AT1G05005,
emb2394, AT1G05330, AT1G05340, CVP2, AT1G05950, STO, AT1G06045, AT1G06137, MEF3, ACX3, AT1G04463, AT1G06440, AT1G06450, AT1G04523, Plsp2A, AT1G07280, AT1G08270, AT1G08280, AT1G08400, AT1G08410, THA1, CJD1, PPCK1, EDR1, RPT5B,
AT1G09110, AT1G09130, SARA1A, AT1G09280, AT1G09290, AT1G09300, AT1G04697, AT1G09390, U2.11, AT1G09800, ECT11, AT1G10040, AT1G10050, AT1G10090, AT1G10385, PUB18, AT1G11340, XTH8, RPF1, AT1G12870, NUDT12, NRT2.5, AT1G13380, AT1G05033, AFP2,
AT1G13920, LSMT-L, FUT8, PKS2, AL7, AT1G14640, AT1G14642, ABCG35, ECB2, AT1G15640, AT1G15970, PnsB1, TLP8, AT1G16080, AT1G16310, AT1G16830, AT1G16870, ACR11, AT1G16916, HBP1, UBC34, AT1G17285, AT1G05303, AT1G17360, LOX3,
AT1G17545, HAB2, AT1G17780, HDG12, ATMPK8, AT1G18160, NUDT4, AT1G05417, AT1G05423, AT1G05427, AT1G05433, AT1G18745, AGL65, AT1G18820, AT1G18830, GLP4, AT1G18975, AT1G19310, AT1G19320, AT1G19397, AT1G19410, AT1G19650, AT1G19830, GH9B5, AT1G19990,
AT1G20270, AT1G20280, AT1G20480, AT1G20520, AT1G20550, AT1G20683, AT1G20687, AT1G20770, SAUL1, AT1G21350, AT1G21440, p24delta5, TGA3, AT1G22200, TPPC, AT1G22885, AT1G22980, AST91, AT1G23100, AT1G23220, AT1G23790, AT1G05837, AT1G23830, CSLA10, AT1G24080,
AT1G24090, LHT2, ZFP7, AT1G25390, AT1G05977, AT1G26100, CIB5, AT1G26590, AT1G27060, AT1G27100, AT1G27190, AT1G28395, AT1G28765, AT1G28950, AT1G28970, AT1G28980, AT1G06203, AT1G29025, UNE1, COR314-TM2, AT1G06263, AT1G29460, AT1G29465, AT1G30473, RFNR2,
AT1G30600, EMB2279, GlcNAc1pUT1, HINT 2, ABCG14, AT1G31772, AT1G06487, NSI, AT1G32530, AT1G33110, AT1G33415, AT1G33420, AT1G33470, AT1G06687, AT1G06693, AT1G33770, MES14, AT1G34040, AT1G34270, AT1G35610, AT1G43580, RAB18, AT1G44000, CYCA1;1, SBP1,
SDH5, OSB1, mtLPD1, AT1G48040, AT1G48100, DHNAT1, HON5, AT1G49590, AT1G49900, HKL1, AT1G50770, AT1G50820, AT1G51040, CRR41, AT1G51110, IOS1, AT1G52155, AT1G52220, PSAH2, AT1G52310, ABA2, AT1G52510, FRS6, AT1G52710, AT1G52720,
AT1G07873, AT1G53233, PPC1, U6.9p, AT1G53860, AT1G53950, AT1G53970, AT1G54050, AXR4, AT1G55750, AT1G55755, AT1G55803, AT1G55805, AT1G56080, AT1G56085, AT1G56120, HEMA1, XF1, TPR6, CRR28, AT1G59740, ARR3, AT1G60380, ECHID, AT1G60740,
SYP124, AT1G62190, AT1G62490, AT1G62500, AT1G62510, AT1G62515, AT1G62820, AT1G08577, AT1G62840, NRPD1A, MIR5652, AT1G63130, BSK7, AT1G63550, AT1G63810, AT1G63860, NAC027, AT1G64150, AT1G64180, AT1G08663, AT1G64255, AT1G64710, AT1G08777, RK2, AT1G66090,
AT1G66530, PMI2, AT1G66850, AT1G67000, AT1G08913, HAC2, AT1G67520, AT1G67530, AT1G67785, AT1G67792, ATTPS6, AT1G68160, WIT2, AT1G69250, CM3, AT1G69572, AT1G69570, AT1G69730, HEMB1, NRT1:2, TPS8, KUP6, AT1G09183, AT1G70430, AT1G70790,
AT1G70810, FAB1C, AT1G71490, AT1G71500, CK1, ELF4-L2, PEPR1, AT1G73090, AT1G73230, scpl5, scpl2, AT1G09377, AT1G74070, AT1G74250, AT1G09433, AT1G74300, AT1G74870, OTP43, AT1G74940, FAB1, DHAR2, AT1G75280, AT1G75460, AT1G75760, PRAF1,
AT1G77030, AT1G77060, AT1G77170, KOM, MUB5, AT1G77932, AT1G78010, AT1G09773, AT1G78040, AT1G09783, UNE2, TSD2, GSTU21, TPS1, GGH2, AT1G09833, AT1G78860, AT1G79060, AtkdsA1, AT1G79630, AT1G09903, RFO1, GLYI7, AT1G80180, AT1G80200,
AT1G80230, AT1G80360, CYCA2;4, TPR1, ZFP1, AT1G80960, PDE345, AT2G01600, AT2G01720, CPSF73-II, EXGT-A3, PSKR1, ACR5, FLA7, AT2G04860, AT2G04865, AT2G06000, AT2G06002, AT2G07170, AT2G11270, CRCK3, AT2G15860, AT2G16250, MCM4, AT2G17033,
ALMT6, IRE1A, PIN1AT, PHYB, AT2G19400, PLA2-BETA, AT2G20440, AT2G20450, SRF1, LIP1, FBA1, AT2G21640, AT2G21850, RAB7A, AT2G22220, AT2G22230, MIPS2, AT2G22241, AGP2, CYP96A1, WRKY15, ICK1, AT2G23690, AT2G23910, AT2G24530,
AT2G24650, AT2G24680, MIR836, AT2G25690, CYP711A1, AT2G26340, UGT76D1, FUS12, AT2G27130, NTL8, NLP1, AT2G27460, AT2G28060, CYP710A3, EXPA6, GLR2.9, AT2G29263, AT2G29290, AT2G29360, GSTU5, AT2G29452, TUB7, ENOC, UGT71C2, ABCG31,
UGT87A2, EMB3147, AT2G30460, HSI2, AT2G31018, ORP1A, STH, AT2G31580, AT2G31585, AT2G31710, AT2G31920, AT2G32179, PTAC18, AT2G32240, BAM6, AT2G32315, AT2G32320, GLR3.5, AT2G32645, AT2G33000, AT2G33051, RLP27, VAMP723, AT2G33280, AT2G08570,
PDLP3, SWI3B, iqd9, MEE18, AT2G34580, AT2G34585, AT2G34590, PID, MEE27, AT2G08720, AT2G35220, AT2G35310, AT2G35343, AT2G35345, AT2G08725, AT2G35382, AT2G35384, AT2G35387, AT2G35733, AT2G35736, AT2G35738, CPK25, EMB3114, APG10, AT2G36240,
AT2G36340, AT2G36430, AT2G36480, AT2G36500, ECP63, UGT73C6, AT2G36792, MAT3, AT2G37050, AT2G38000, AT2G08935, AMT2, AT2G38450, YLS5, CCR2, AT2G39410, BIK1, TAS2, AT2G39870, AT2G39975, AT2G40350, AT2G40600, AT2G09160, PI4K GAMMA 1, AT2G09205,
ORS1, AT2G41231, AT2G41250, AT2G41440, AT2G41451, ABCA1, CPK14, OXS2, NUDX23, AT2G42065, SPL9, AT2G42395, AT2G42550, TBL39, TTL3, ML2, AT2G43390, ETFQO, AT2G09475, HOL2, AT2G43930, AT2G44210, PEN2, DAD1, AT2G09555,
AT2G09560, AT2G44850, AT2G09575, CYP704A1, AT2G45100, ATG8E, AT2G45320, emb1067, AUR3, AT2G09665, TRM13, PIP1B, AT2G09720, AT2G46535, RS31a, AT2G09755, AT2G46810, AT2G46930, AT2G47360, AT2G09915, MHX, UXS4, AT2G47820, AT2G48000, ENODL16,
AT3G01035, AT3G01740, AT3G01075, AT3G02120, COBL1, AT3G02590, LPP3, ZFN1, AT3G02880, AT3G02910, AT3G01225, MCC1, HSFA1E, AT3G03580, AT3G03847, SAUR26, AT3G03852, AT3G04180, AT3G04181, AT3G04350, AT3G04360, PDLP4, AT3G01485, AT3G04550, AT3G04970,
AT3G05130, AT3G05345, RLP31, ALY2, AT3G05525, AT3G05640, AT3G05746, TRM6, AT3G05910, LACS6, AT3G05975, AT3G06090, AT3G06220, MKK8, PDK, A/N-InvC, AT3G06760, AT3G07440, AT3G07550, AT3G07690, AT3G07710, ATSIK, PYD4, AT3G09000, AT3G02165,
ORP3B, EXO70H3, AT3G09750, LOG2, DML2, AT3G10195, AT3G10200, LYC, AT3G10240, SCPL7, AT3G10815, AT3G10820, AT3G10840, AT3G10845, AT3G10990, AT3G11000, AT3G11280, AT3G11285, UGT76B1, ANT1, UBP13, FAD2, AT3G12190, AT3G12440, FYD,
AT3G12585, AT3G12587, AT3G02585, AT3G12730, ALIS1, ZIP1, AT3G12915, AT3G13000, BRL3, AT3G13403, AT3G13672, AT3G13700, PRA1.F4, AT3G02835, AT3G14030, CAX9, TRX-M4, AT3G15900, SULTR3;4, AT3G16220, EMB2083, TCTP, AT3G16650, RR1, GATA17,
FOA1, AT3G17350, AT3G17460, ENA, AT3G17940, AT3G17950, HAL3A, PEX3-1, AT3G18295, AT3G18300, WNK6, AT3G18960, AT3G03815, ABF4, AT3G19540, AT3G19610, AT3G19613, AT3G19615, AT3G19790, AT3G19800, DWF1, FYPP3, TTN9, CYP705A15, AT3G20350,
EMB2743, CPK9, MSH5, AT3G20680, AT3G20920, AT3G20930, NFU4, MSR1, AT3G21305, AT3G21300, AT3G21465, AT3G21540, AT3G21790, NRPB5, PMH2, TIC, ATECP31, AT3G22510, AT3G22690, AT3G22770, TSO1, NRPD2A, AAE16, AT3G23930, GFAT,
AT3G24093, AT3G24240, AT3G04685, MSH7, MBF1C, AT3G04775, AT3G24612, AT3G24614, AT3G24615, AT3G24710, AT3G24715, AT3G25290, AT3G25493, GLYR1, LAG1, AT3G25670, AT3G26512, AT3G26630, LWD2, TOM20-3, AT3G27200, AT3G27290, AT3G05325, AT3G05335, AT3G05355,
AT3G27865, PMZ, AT3G28310, AT3G29000, AT3G29010, MYB110, AFP3, AT3G06355, AT3G41979, SUS4, AT3G45210, AT3G07245, AT3G45710, AT3G45720, AT3G07315, HTB9, AT3G46150, AT3G46160, ABCA7, ABCA8, AT3G47965, AT3G48220, CSR1, AT3G48835, AT3G49080,
AT3G49100, AT3G49800, AT3G49890, AT3G50120, AT3G50190, CEJ1, MAPKKK20, IDD2, AT3G50845, AT3G50850, AT3G50860, AT3G50880, TRX1, AT3G51340, AT3G51720, AT3G51870, AT3G52320, AT3G52760, AT3G52765, AT3G53250, RIP3, AT3G08350, NAKR3, AT3G53640, AT3G53650,
AT3G53810, SIGC, AT3G55080, OVA1, AT3G55420, AT3G08685, AT3G56480, AREB3, AT3G57157, AT3G57200, NAGK, AT3G57570, NRPA1, AT3G57700, AT3G58020, AT3G58200, Cand3, TXR1, AT3G59290, GUN4, GCN2, AT3G59840, AT3G09315, SPL12, AT3G60200,
AT3G60238, HAM2, AT3G60850, AT3G60980, AGL13, GAUT1, AT3G61829, ARF18, AT3G62070, AT3G62570, BGLU8, PLP9, EMB3127, AT4G00651, AT4G03675, AT4G03685, RH8, AT4G01110, AT4G01310, ATSTE24, AT4G01410, AT4G01580, AT4G03915, AT4G03925, RGXT2,
KCO5, MSH6, RSH1, AT4G04135, WDR5b, hemf2, Tic20-IV, AT4G03945, CPK31, MSRB4, MSRB5, U49.1, AT4G05055, ENT6, CRK25, LpxD1, RFNR1, AT4G05400, AT4G05425, AT4G05435, AT4G08730, AT4G08740, AT4G09170, FBH2, AT4G05735,
AT4G09890, GPX6, AT4G12115, AT4G12270, CYP706A7, AT4G12334, Hop3, AT4G12405, AT4G12830, STOMAGEN, AT4G13040, NOV, AT4G13780, AT4G14250, AT4G14530, NF-YB3, AARE, APS3, FH3, BAM5, AT4G15563, AT4G16260, CBL6, AT4G16355, RGF6,
AT4G16540, AT4G16545, AT4G06415, AT4G16680, RPP5, AT4G17240, AT4G17245, AT4G17360, AT4G17370, G3Pp4, AT4G17560, HDG4, AT4G17713, PUP8, TCP2, AT4G18520, AT4G18530, WAVE5, RABA1d, AT4G19550, CYCT1;2, AT4G19645, AT4G19650, ChiC, AT4G19950,
AT4G20250, PCAP1, AT4G06955, AT4G06960, BAM3, AT4G20810, AT4G20880, AT4G21060, EMB2271, AT4G21140, HAP6, AT4G21213, ATK1, PSBQA, B120, CRK29, STP12, AT4G07010, NDB3, QQT2, BGLU3, SCRL26, IM, MRB1, AT4G07070,
AT4G07075, MIR8176, AT4G22320, RBL7, CRK18, CRK19, AT4G23490, AT4G23540, AT4G07135, SGT1A, UGE2, AT4G24025, AT4G24026, AT4G24030, AT4G24110, AT4G07260, AT4G24370, AT4G24380, ZIM, AMY1, AT4G25260, SHB1, TRM23, MSH3, AT4G25550,
GDU2, ORP4A, AT4G26225, AT4G26230, AT4G26470, AT4G26600, AT4G26630, AT4G26701, AT4G26710, ATS1, PORB, RRP41L, AT4G27565, CYP709B3, AT4G27885, AT4G27890, SDG16, AT4G28180, ULT1, AT4G28260, ABCB24, AT4G28815, AT4G29520, AT4G29530, AT4G29590,
PRA1.C, AT4G29690, VEL1, AT4G30250, GGP1, AT4G30640, AT4G08325, AT4G30680, AT4G30690, MEF29, AT4G30825, AT4G31110, AT4G31115, CSLC5, GDU1, TIFY8, AT4G08725, AT4G33660, ABF3, AT4G34090, CER9, HDR, AT4G34450, AT4G34560, AT4G34930,
AT4G35080, AT4G35380, RKD5, AT4G36140, AT4G36150, STY2, AT4G36370, AT4G36600, AT4G36660, AT4G09375, GBF1, NAPRT1, CYP81H1, AGP18, AT4G38120, AT4G38405, AT4G38410, sks9, AT4G38870, ASE3, AT4G38930, AT4G09855, BRI1, AT4G39470, AT4G39590,
AT4G39810, AT4G39952, FRB1, AT5G01140, TBL3, AT5G01860, AT5G03250, AT5G03590, HSFA3, AT5G04047, AT5G04050, AT5G04610, BIOF, AT5G00975, AT5G04670, AT5G05240, FAD8, UGT76C1, DFB, AT5G05985, PRA1.A2, AT5G06430, MAC5C, AT5G01285, CIPK2,
ATS3, ML4, GRP14, AT5G07740, AT5G07760, AT5G08180, MIR162a, NF-YB12, AT5G08310, AT5G08415, AT5G08420, PEX1, AT5G09300, MGT7, AT5G09830, AT5G09840, TPR13, AT5G10455, AT5G10460, AT5G10570, CID5, PPD5, cwINV6, DGS1, AT5G12900,
NAC083, AT5G13610, AT5G13620, GUN5, PDAT, SVR3, AT5G13720, AGL15, FDH, AT5G14895, AT5G15060, AT5G15070, ENODL17, CLPB3, AT5G15500, AT5G15510, AT5G15520, BCCP2, CRLK2, NIK1, AT5G16040, AT5G16140, AT5G16500, EMB2247, TERT,
AT5G16860, AT5G17010, AT5G17040, AT5G17180, CSA1, SAUR20, SAUR22, SAUR23, AT5G18310, AT5G18748, AT5G18750, BUD2, AT5G18933, AT5G19030, TSC10B, AT5G19240, AT5G19250, AT5G20060, SPS1F, MIR5631, AT5G20970, AT5G21970, AT5G21280, J2, AT5G22440,
AT5G22480, AT5G22540, AT5G22545, AT5G22850, CaS, CYP86B1, PYRD, FSD3, HMGB6, AT5G23575, AT5G23750, AT5G23760, AT5G03735, GMI1, AT5G24970, AT5G24980, AT5G25210, AT5G25310, AT5G04015, AT5G25510, AT5G25520, AT5G25590, AT5G25770, AL4, AT5G26300,
AT5G26720, AT5G26790, AT5G26850, AT5G27110, AT5G27120, AT5G27510, CYSD2, EGY1, iqd33, SAP, AT5G36000, AT5G36230, ARF8, AT5G37360, AT5G38510, AT5G38520, AT5G38710, AT5G05925, AT5G39410, AT5G40570, CLC-A, AT5G41720, WNK8, ABIL4, AT5G42310,
ARC6, AT5G42950, AT5G43175, AT5G43620, AT5G43755, AT5G43950, AT5G44040, AT5G06565, AT5G44286, AT5G44360, GALS2, ARAD2, RHA1, RTL3, AT5G45520, CIPK20, AT5G46420, AT5G46510, AT5G06885, AT5G46910, AT5G47150, AT5G47210, ERF2, TRM10, AT5G47690,
PGLP2, FPS1, FRA1, AT5G47830, AMK2, PAT1, AT5G48175, AT5G48335, ATSDI1, AT5G49170, SUS2, AT5G49640, AT5G49645, AT5G50990, AT5G51195, EMB3142, AT5G51920, EXO70A2, AT5G52355, EDA41, FIB1, AT5G52550, USP, AT5G53742, AT5G08045,
PSKR2, U3B, AT5G53905, AT5G53920, HSFA9, AT5G54580, AT5G54630, RAT5, ATK3, AT5G54940, FTSZ1-1, AT5G08275, AT5G08285, AT5G55460, AT5G55620, D6PK, AT5G55960, CBL2, PRF3, AT5G08615, ILL2, ET2, MT1B, AT5G56800, AT5G57170,
AIL5, AT5G58120, AT5G59060, AT5G59070, AT5G08895, AT5G59230, UXS3, AT5G59305, AT5G59350, MIR8167f, SRR1, AT5G59700, AT5G59790, AT5G59930, RIP5, FLA12, AT5G08965, PDCB1, AT5G61140, AT5G61310, AT5G61510, BON1, AT5G62030, OXA1, AT5G62060,
TRM25, AT5G62290, PEX14, AT5G09135, AT5G63690, PP7, VPS20.1, HDH, AT5G63900, AT5G63905, FKBP12, HEN4, AT5G09215, AT5G09235, AT5G64687, ANNAT2, TGA1, AT5G65274, GCL1, HB5, AT5G65530, AT5G65600, AT5G65609, AT5G65610, AT5G65650,
AT5G65687, HSL2, AT5G65990, FNR1, AT5G66600, DAR3, AT5G66740, AT5G66790, CKA1, AT5G67385, AT5G67411, FH6, ndhH, rps15
